# phosphate ion transport

Organism: Dictyostelium discoideum
Source: Gene Ontology annotations
Aspect: biological process
Evidence codes: ISS sequence or structural similarity

The directed movement of phosphate ions into, out of or within a cell, or between cells, by means of some agent such as a transporter or pore.

Genes annotated directly (2):
- mcfN (mitochondrial substrate carrier family protein): acts upstream of or within, ISS
- ragA (Ras-related GTP-binding protein): acts upstream of or within, ISS

Further genes annotated to more specific terms (6):
DDB_G0290647 DDB_G0274481 DDB_G0289423 ucpC xpr1 DDB_G0295753

Identifier: GO:0006817
Parent terms: is a inorganic anion transport
Child terms with annotated genes: phosphate ion transmembrane transport (7)
